Organism: Rattus norvegicus
Source: Alliance of Genome Resources disease annotations
Evidence codes: IEA electronic annotation

Associated genes (1):
- Atp8a2 (ATPase phospholipid transporting 8A2): implicated via orthology, IEA based on ATP8A2 (Hsa)

Disease: cerebellar ataxia, impaired intellectual development, and dysequilibrium syndrome 4
A cerebellar ataxia, impaired intellectual development, and dysequilibrium syndrome that has material basis in homozygous or compound heterozygous mutation in the ATP8A2 gene on chromosome 13q12.13.
Identifier: DOID:0070559
Synonyms: ATP8A2-RELATED CONDITION; CAMRQ4; CAMRQ syndrome 4; cerebellar ataxia and mental retardation with or without quadrupedal locomotion 4; CEREBELLAR ATAXIA, INTELLECTUAL DISABILITY, AND DYSEQUILIBRIUM SYNDROME 4; cerebellar ataxia, mental retardation, and disequilibrium syndrome 4
Parent terms: is a cerebellar ataxia, impaired intellectual development, and dysequilibrium syndrome
